microRNA set: TWSG1
Species: Homo sapiens
Database: miEAA, NPInter mature

microRNAs (22):
hsa-miR-10b-3p, hsa-miR-1184, hsa-miR-1265, hsa-miR-1272, hsa-miR-142-3p, hsa-miR-155-3p, hsa-miR-27a-3p, hsa-miR-27b-3p, hsa-miR-3065-3p, hsa-miR-3136-5p, hsa-miR-3163, hsa-miR-376a-5p, hsa-miR-409-3p, hsa-miR-4261, hsa-miR-4307, hsa-miR-488-3p, hsa-miR-494-3p, hsa-miR-499a-3p, hsa-miR-570-3p, hsa-miR-577, hsa-miR-744-3p, hsa-miR-922
